Organism: Homo sapiens
Source: MSigDB 2026.2.Hs, GO biological process

Members (6):
- GNA11 (G protein subunit alpha 11)
- DRD4 (dopamine receptor D4)
- DRD1 (dopamine receptor D1)
- GNA14 (G protein subunit alpha 14)
- DRD2 (dopamine receptor D2)
- DRD5 (dopamine receptor D5)

Gene set: GOBP_PHOSPHOLIPASE_C_ACTIVATING_DOPAMINE_RECEPTOR_SIGNALING_PATHWAY
phospholipase C-activating dopamine receptor signaling pathway
Exact source: GO:0060158
